male accessory gland secondary cell
Drosophila melanogaster, Alliance of Genome Resources curated wild-type expression

Cell type found in at the distal tip of both lobes of the male accessory gland. These cells are large, spherical and binucleate with large vacuoles. There are approximately 43 secondary cells interspersed with around 1000 main cells per lobe.

Identifier: FBbt:00004961
Synonyms: secondary secretory cell
Parent terms: is a semen-secreting cell of the male accessory gland

Genes expressed here (13):
- Abd-B (Abdominal B): (pharate adult stage P9, immunohistochemistry) PMID:22427829; (adult stage, in situ reporter) PMID:23555301
- Acp26Aa (Accessory gland protein 26Aa): (adult stage, immunohistochemistry) PMID:2257979
- Acp26Ab (Accessory gland protein 26Ab): (adult stage, immunohistochemistry) PMID:2257979
- Ance (Angiotensin converting enzyme): (adult stage, RNA in situ) PMID:17921161; (adult stage, immunohistochemistry) PMID:17921161
- dve (defective proventriculus): (pharate adult stage P9, immunohistochemistry) PMID:22427829; (adult stage, immunohistochemistry) PMID:22427829
- esg (escargot): (adult stage, in situ reporter) PMID:25117438; (adult stage, in situ reporter) PMID:25154396
- lncRNA:iab8 (long non-coding RNA:iab8): (adult stage, in situ reporter) PMID:30011265
- mir-iab-8 (mir-iab-8 stem loop): (adult stage, in situ reporter) PMID:30011265
- path (pathetic): (adult stage, in situ reporter) PMID:12324947
- prd (paired): (pharate adult stage P9, immunohistochemistry) PMID:22427829; (adult stage, immunohistochemistry) PMID:11807027; 1 more
- Rab11 (Rab11): (adult stage, immunohistochemistry) PMID:19039786
- sns (sticks and stones): (pharate adult stage P15, in situ reporter) PMID:22841645
- spi (spitz): (adult stage, in situ reporter) PMID:25154396
